FLUVOXAMINE
Homo sapiens, DGIdb

Targets (12):
- CYP2D6 (cytochrome P450 family 2 subfamily D member 6 (gene/pseudogene)): FDA
- ABCB1 (ATP binding cassette subfamily B member 1): PharmGKB
- CYP2C9 (cytochrome P450 family 2 subfamily C member 9): DTC
- SIGMAR1 (sigma receptor chaperone 1): GuideToPharmacology
- FGF2 (fibroblast growth factor 2): PharmGKB
- HTR1A (5-hydroxytryptamine receptor 1A): PharmGKB
- CYP2C19 (cytochrome P450 family 2 subfamily C member 19): DTC
- COMT (catechol-O-methyltransferase): PharmGKB
- MDGA2 (MAM domain containing glycosylphosphatidylinositol anchor 2): PharmGKB
- CYP3A4 (cytochrome P450 family 3 subfamily A member 4): DTC
- CYP1A2 (cytochrome P450 family 1 subfamily A member 2): PharmGKB
- SLC6A4 (solute carrier family 6 member 4): inhibitor; GuideToPharmacology, TEND, TTD, TdgClinicalTrial
